Organism: Dictyostelium discoideum
Source: Gene Ontology annotations
Aspect: molecular function
Evidence codes: IBA biological aspect of ancestor; IDA direct assay; IEA electronic annotation; ISS sequence or structural similarity

Genes annotated directly (4):
- ndkC-2 (NDP kinase): enables, IDA PMID:2161830; IEA; IBA
- ndkM (NDP kinase): enables, IEA; IBA; ISS PMID:2163458
- ndkC-1 (NDP kinase): enables, IDA PMID:2161830; IEA; IBA
- DDB_G0292928 (hypothetical protein): enables, IEA

GO term: nucleoside diphosphate kinase activity
Catalysis of the reaction: ATP + nucleoside diphosphate = ADP + nucleoside triphosphate.
Identifier: GO:0004550
Synonyms: nucleoside-diphosphate kinase activity
Parent terms: is a phosphotransferase activity, phosphate group as acceptor; is a nucleobase-containing compound kinase activity
